hypotrichosis 16
Homo sapiens, Rat Genome Database disease ontology annotations

An autosomal dominant disorder characterized by generalized hypotrichosis, particularly in male patients. Caused by heterozygous mutation in the ADAM17 gene on chromosome 2p25.

Identifier: DOID:9009424
Synonyms: HYPT16
Parent terms: is a hypotrichosis
Evidence codes: IAGP association of genotype and phenotype

Genes annotated directly (1):
- ADAM17 (ADAM metallopeptidase domain 17): IAGP from ClinVar; IAGP from OMIM
